Organism: Drosophila melanogaster
Source: Gene Ontology annotations
Aspect: biological process
Evidence codes: IBA biological aspect of ancestor

Genes annotated directly (1):
- uri (unconventional prefoldin RPB5 interactor): involved in, IBA

Further genes annotated to more specific terms (5):
- CG15547 (uncharacterized protein)
- Corp (Companion of reaper)
- nmdyn-D6 (nmdyn-D6)
- Opa1 (Optic atrophy 1)
- Ubc6 (Ubiquitin conjugating enzyme 6)

GO term: negative regulation of intrinsic apoptotic signaling pathway
Any process that stops, prevents or reduces the frequency, rate or extent of intrinsic apoptotic signaling pathway.
Identifier: GO:2001243
Synonyms: negative regulation of intrinsic apoptotic pathway; negative regulation of intrinsic apoptotic signalling pathway; negative regulation of mitochondrial-mediated apoptotic pathway
Parent terms: is a negative regulation of intracellular signal transduction; is a negative regulation of apoptotic signaling pathway; is a regulation of intrinsic apoptotic signaling pathway
Regulates: negatively regulates intrinsic apoptotic signaling pathway
Child terms with annotated genes: negative regulation of oxidative stress-induced intrinsic apoptotic signaling pathway (2); negative regulation of intrinsic apoptotic signaling pathway in response to DNA damage (2); negative regulation of endoplasmic reticulum stress-induced intrinsic apoptotic signaling pathway (1); negative regulation of intrinsic apoptotic signaling pathway by p53 class mediator (2)
